Set: protein acetylation
Species: Homo sapiens
Database: Harmonizome dataset GO Biological Process Annotations 2025
Description: The addition of an acetyl group to a protein amino acid. An acetyl group is CH3CO-, derived from acetic [ethanoic] acid. (Gene Ontology, GO_0006473)
Link: http://amigo.geneontology.org/amigo/term/GO:0006473
Set type: biological process
Association: gene-biological process associations from curated gene annotations
Measurement: association by literature curation

Genes (27):
AANAT, BLOC1S1, CLOCK, CREBBP, DSCC1, EP300, ESCO1, ESCO2, FOXO1, GTF2B, HAT1, ING4, ING5, KAT2B, KAT5, KAT6A, NAA10, NAA11, NAA15, NAA16, NAA20, NAA50, NAA60, NAA80, NAT10,
SIRT1, SPHK1
